PMC6663662-NIHMS1512784-supplement-Sup Table 1.xlsx-Primary Screen Down Hits-Gene Name
Homo sapiens, Enrichr library Rummagene signatures

Study: PMC6663662
Set type: gene sets mined from supplementary tables of open-access papers
Resource: https://rummagene.com/

Labelled down (73):
RPS6KB1, HSPB8, TJP2, NEK5, CDKL1, ATM, MAPK12, STK40, CIT, INSRR, MAP4K4, AKT2, LRRK1, PHKG2, BUB1B, RIOK1, TRIO, LATS2, STK17B, NEK1, RIPK2, MYO3A, TAOK3, PSKH1, PRPS2,
ABL1, ACVR1B, MAPK8, PDPK1, CSNK1D, WEE1, TAOK1, DSTYK, TGFBR1, TRIM33, FYN, PDIK1L, TTBK1, NEK2, GUCY2C, CDC42BPA, MUSK, STK32B, EIF2AK1, BMX, TLK2, MARK3, AXL, SIK2, BRD4,
TEC, TAF1L, PDGFRB, CAMKV, PDK2, TAF1, ROR1, CDK12, GRK2, PLK1, MAST3, MARK2, PDPK2P, BUB1, TTN, CDK7, KSR2, CSF1R, WHR1, AURKA, STK11, MKNK2, YES1
